schwannomatosis
Saccharomyces cerevisiae S288C, Alliance of Genome Resources disease annotations

A RASopathy characterized by the development of schwannomas or hybrid nerve sheath tumors.

Identifier: DOID:3204
Synonyms: congenital cutaneous neurilemmomatosis; neurilemmomatosis; neurinomatosis; SWN
Parent terms: is a RASopathy; is a neurilemmoma; is a neurofibromatosis
Child terms with annotated genes: schwannomatosis 1 (2); vestibular schwannomatosis (2)
Evidence codes: IEA electronic annotation; ISS sequence or structural similarity

Associated genes (3):
- COQ6 (putative N,N-dimethylaniline monooxygenase COQ6): implicated, ISS based on COQ6 (Hsa) PMID:24763291
- SFH1 (Sfh1p): implicated via orthology, IEA based on SMARCB1 (Hsa)
- SNF5 (Snf5p): implicated via orthology, IEA based on SMARCB1 (Hsa)
